# GOBP_MITOTIC_NUCLEAR_MEMBRANE_DISASSEMBLY

Organism: Mus musculus
Source: MSigDB 2026.2.Mm, GO biological process

mitotic nuclear membrane disassembly

Members (6):
Wee1, Dctn1, Cdc25a, Plk1, Cdk1, Chek1

Exact source: GO:0007077
